piP-body
Xenopus tropicalis, Gene Ontology annotations

A P granule that contains the PIWIL4-TDRD9 module, a set of proteins that act in the secondary piRNA pathway.

Identifier: GO:0071547
Parent terms: is a P granule
Aspect: cellular component
Evidence codes: ISS sequence or structural similarity

Genes annotated directly (1):
- mael (maelstrom spermatogenic transposon silencer): located in, ISS
